# SLR 24

Organism: Homo sapiens
Source: Enrichr library DepMap WG CRISPR Screens Broad CellLines 2019
Set type: genes whose CRISPR knockout reduces the fitness of a cancer cell line
Resource: https://depmap.org/

Genes (327):
PRKAR1A, ZC3H11A, GART, OGFR, GABPB1, ELOVL1, ACTR3, HMCES, ATP1B3, EMC6, USE1, NPIPA5, ZNF133, TAF6L, SMG8, RAB7A, UAP1, NMNAT1, ODR4, SLC4A5, SPTSSA, LAMTOR1, DIDO1, KLHDC8A, UBE2G2,
PFAS, ACACA, IGSF3, PAX8, TRNAU1AP, FOXL2, CDH2, RPRD2, LIN54, TYMS, LIMS1, MPHOSPH6, TWF1, FPGS, MAPKAP1, GNPNAT1, CEP97, GPHRA, ADNP, NUP58, SPTLC2, KDSR, RFC1, MTRNR2L1, SREK1,
CCDC78, PGAP2, LEO1, PIGO, PGM3, MT2A, WBP1L, PRKCI, LCE1E, DET1, TRAPPC2L, ARL8B, ZBTB38, FDX1, TADA2B, EEF1E1, SLC3A2, PPCDC, DNAJA1, DOCK7, YWHAE, UCN, RNF123, GNB2, IDH3A,
RHEB, GGT1, FOXM1, DDX19B, USP1, ITGA4, IPPK, DGCR8, ATIC, EMC2, ARPC2, MEPE, SREBF1, ACOT12, MGAT1, RBM4, CENPP, MYB, TREML2, ATXN7L3, AP3B1, NRBF2, ALDH18A1, ALG12, GPR61,
KXD1, VPS52, HNF1B, ELOA, CAMLG, AHCYL1, SERF2, TMEM165, TADA1, EPC1, AMD1, PAGR1, GFPT1, KNTC1, KIF2C, UMPS, CEBPA, HEATR3, RAD1, CLK2, LURAP1, PTAR1, P3H4, ABCB10, RAB18,
RRAGA, CDCA3, SET, ATP6V0D1, FAHD2A, KCNA10, TBL1XR1, STT3B, RELA, TVP23C, TEPSIN, TUBD1, PAICS, DPH2, SLC4A7, RPIA, MTHFD1, CAD, MPI, S100A11, VPS54, TAF5L, ALG6, TM9SF2, KLF7,
VOPP1, TNFSF10, ZBTB7A, PYURF, EAPP, PCNP, SLC7A1, LIN7C, NSMCE4A, OSBP, SSB, GOLGA8M, MTRNR2L6, SUPT20H, KIAA1143, VPS39, COMMD8, IMPDH1, MAPK6, PIGH, SRD5A3, COG5, H1-4, ACD, EIPR1,
RRAGC, NBPF15, ACLY, ITGAV, SLC1A5, CERS2, RAB10, PRPF39, LIN52, DPM3, NDUFS3, PPHLN1, SSR2, ECT2L, UFSP2, GOLGA8N, NAMPT, DPM1, RFK, NDUFB3, RPUSD3, SOCS3, AGO1, GALE, LUC7L2,
FCGR1BP, CEACAM6, ZNF335, GOLGB1, HNRNPA2B1, BRAT1, CPAMD8, BORCS5, CDV3, CIMIP2A, NFATC2IP, GET4, MBTD1, H4C12, OVOL2, AMY2A, PIK3R2, ENSA, STAMBP, RBM15, MEX3A, TSLIG1, LINC02875, PPCS, DOLPP1,
AGBL4, MDM2, ZNF506, REEP1, MSRB1, CARM1, TRIM49C, FBN3, PKN2, SPDYE1, OR6C6, RPL22L1, MDM4, TBP, ADSS2, OR4N2, HSD3B1, SLBP, MYCBP, TRAPPC13, DPPA5, ZNF862, PARD6B, TUBA4A, PLEKHN1,
NUFIP1, ABT1, RAC3, WDR48, GOLGA6L6, OVCA2, RAB14, ARF1, YTHDF2, MTA2, YWHAZ, UGP2, EAF1, NRDC, COG7, CHP1, SFR1, DPY30, ZGRF1, SNAP29, WASHC3, WASHC5, ALG8, PPIAL4G, TMEM208,
TBC1D3F, VPS16, SCAF4, EXOC2, TBC1D28, CRK, ZFP57, BTF3, CDC25B, PEF1, UQCR10, SLX1A, EIF3J, ASF1B, CARS2, STN1, TIPRL, RARRES2, PARD3, CRB3, GTF2H2, KPNA6, CARD10, BAK1, SYVN1,
RBM18, FMO1, ATP5MC1, OR1E2, RBX1, COXFA4, DLST, C19orf25, GOLGA8R, OST4, SPRING1, FRG2C, CTAGE9, CEP152, UQCC2, PTMA, OR8A1, HNRNPCL1, SLC35A1, DPH5, HAX1, NCOA5, H2BC15, BRD8, COG6,
TMEM97, CTC1
